Organism: Homo sapiens
Source: miEAA, GO Annotations indirect mature

microRNAs (246):
hsa-let-7a-2-3p, hsa-let-7b-5p, hsa-let-7d-3p, hsa-let-7g-3p, hsa-miR-1205, hsa-miR-1206, hsa-miR-124-3p, hsa-miR-1247-3p, hsa-miR-125b-5p, hsa-miR-1262, hsa-miR-1273h-5p, hsa-miR-1281, hsa-miR-1285-3p, hsa-miR-1292-3p, hsa-miR-1295b-3p, hsa-miR-1304-3p, hsa-miR-1306-5p, hsa-miR-1307-3p, hsa-miR-1343-3p, hsa-miR-137-3p, hsa-miR-139-5p, hsa-miR-142-5p, hsa-miR-148b-3p, hsa-miR-149-3p, hsa-miR-149-5p,
hsa-miR-15a-3p, hsa-miR-1827, hsa-miR-183-3p, hsa-miR-183-5p, hsa-miR-1908-3p, hsa-miR-190a-3p, hsa-miR-1910-3p, hsa-miR-192-5p, hsa-miR-193b-3p, hsa-miR-196a-3p, hsa-miR-196a-5p, hsa-miR-2053, hsa-miR-215-5p, hsa-miR-218-5p, hsa-miR-23a-5p, hsa-miR-23b-5p, hsa-miR-24-3p, hsa-miR-2467-3p, hsa-miR-25-3p, hsa-miR-25-5p, hsa-miR-26b-5p, hsa-miR-2861, hsa-miR-296-3p, hsa-miR-30b-3p, hsa-miR-30c-1-3p,
hsa-miR-30c-2-3p, hsa-miR-3120-3p, hsa-miR-3122, hsa-miR-3148, hsa-miR-3155a, hsa-miR-3155b, hsa-miR-3165, hsa-miR-3187-5p, hsa-miR-3190-3p, hsa-miR-3192-5p, hsa-miR-32-5p, hsa-miR-320a-3p, hsa-miR-330-3p, hsa-miR-337-3p, hsa-miR-340-5p, hsa-miR-3612, hsa-miR-363-3p, hsa-miR-3665, hsa-miR-367-3p, hsa-miR-3689a-3p, hsa-miR-3689b-3p, hsa-miR-3689c, hsa-miR-3689d, hsa-miR-3714, hsa-miR-376a-3p,
hsa-miR-376b-3p, hsa-miR-377-5p, hsa-miR-383-3p, hsa-miR-3911, hsa-miR-3913-5p, hsa-miR-3929, hsa-miR-410-3p, hsa-miR-424-3p, hsa-miR-4257, hsa-miR-4284, hsa-miR-4318, hsa-miR-4327, hsa-miR-4330, hsa-miR-4418, hsa-miR-4422, hsa-miR-4428, hsa-miR-4432, hsa-miR-4434, hsa-miR-4452, hsa-miR-4456, hsa-miR-4457, hsa-miR-4470, hsa-miR-4478, hsa-miR-4485-5p, hsa-miR-450a-1-3p,
hsa-miR-4516, hsa-miR-4531, hsa-miR-4537, hsa-miR-454-5p, hsa-miR-455-3p, hsa-miR-4633-3p, hsa-miR-4638-5p, hsa-miR-4649-3p, hsa-miR-4659a-5p, hsa-miR-4659b-5p, hsa-miR-4665-3p, hsa-miR-4668-5p, hsa-miR-4676-5p, hsa-miR-4680-5p, hsa-miR-4681, hsa-miR-4685-5p, hsa-miR-4699-3p, hsa-miR-4701-3p, hsa-miR-4717-5p, hsa-miR-4722-5p, hsa-miR-4728-5p, hsa-miR-4736, hsa-miR-4738-3p, hsa-miR-4743-5p, hsa-miR-4759,
hsa-miR-4766-5p, hsa-miR-4767, hsa-miR-4768-3p, hsa-miR-4772-3p, hsa-miR-4776-3p, hsa-miR-4793-3p, hsa-miR-484, hsa-miR-485-5p, hsa-miR-490-3p, hsa-miR-498-5p, hsa-miR-5001-3p, hsa-miR-500a-3p, hsa-miR-500a-5p, hsa-miR-501-3p, hsa-miR-5011-5p, hsa-miR-502-3p, hsa-miR-508-5p, hsa-miR-509-3-5p, hsa-miR-509-5p, hsa-miR-5186, hsa-miR-5189-5p, hsa-miR-541-3p, hsa-miR-548aj-5p, hsa-miR-548c-3p, hsa-miR-548e-5p,
hsa-miR-548f-5p, hsa-miR-548g-5p, hsa-miR-548x-5p, hsa-miR-551b-5p, hsa-miR-5571-5p, hsa-miR-5590-3p, hsa-miR-5590-5p, hsa-miR-5703, hsa-miR-5704, hsa-miR-575, hsa-miR-576-3p, hsa-miR-577, hsa-miR-6077, hsa-miR-6086, hsa-miR-6089, hsa-miR-612, hsa-miR-6124, hsa-miR-6134, hsa-miR-615-3p, hsa-miR-642a-3p, hsa-miR-642b-3p, hsa-miR-643, hsa-miR-649, hsa-miR-6499-3p, hsa-miR-650,
hsa-miR-6500-5p, hsa-miR-6511a-5p, hsa-miR-6511b-5p, hsa-miR-6512-3p, hsa-miR-6513-5p, hsa-miR-6516-5p, hsa-miR-654-5p, hsa-miR-660-3p, hsa-miR-661, hsa-miR-665, hsa-miR-6720-5p, hsa-miR-6721-5p, hsa-miR-6735-3p, hsa-miR-6736-5p, hsa-miR-6741-3p, hsa-miR-6742-3p, hsa-miR-6746-5p, hsa-miR-6749-5p, hsa-miR-6758-5p, hsa-miR-6771-5p, hsa-miR-6774-5p, hsa-miR-6778-3p, hsa-miR-6779-5p, hsa-miR-6780a-5p, hsa-miR-6783-3p,
hsa-miR-6785-5p, hsa-miR-6788-5p, hsa-miR-6791-3p, hsa-miR-6799-5p, hsa-miR-6807-5p, hsa-miR-6808-5p, hsa-miR-6811-5p, hsa-miR-6823-5p, hsa-miR-6829-3p, hsa-miR-6830-5p, hsa-miR-6833-5p, hsa-miR-6836-3p, hsa-miR-6837-5p, hsa-miR-6849-3p, hsa-miR-6851-5p, hsa-miR-6852-5p, hsa-miR-6856-3p, hsa-miR-6856-5p, hsa-miR-6858-3p, hsa-miR-6860, hsa-miR-6874-5p, hsa-miR-6880-5p, hsa-miR-6883-3p, hsa-miR-6883-5p, hsa-miR-6884-5p,
hsa-miR-6888-5p, hsa-miR-6890-3p, hsa-miR-6893-5p, hsa-miR-7106-5p, hsa-miR-7113-5p, hsa-miR-7114-5p, hsa-miR-7160-5p, hsa-miR-766-3p, hsa-miR-766-5p, hsa-miR-7703, hsa-miR-7847-3p, hsa-miR-7851-3p, hsa-miR-7977, hsa-miR-802, hsa-miR-8080, hsa-miR-877-3p, hsa-miR-887-5p, hsa-miR-92a-3p, hsa-miR-92b-3p, hsa-miR-939-3p, hsa-miR-940

microRNA set: 7-methylguanosine cap hypermethylation (GO:0036261)
